hereditary spastic paraplegia 70
Xenopus laevis, Alliance of Genome Resources disease annotations

A hereditary spastic paraplegia characterized by infantile onset of motor delay and difficulties walking due to spasticity of the lower limbs that has material basis in compound heterozygous mutation in the MARS1 gene on chromosome 12q13.3.

Identifier: DOID:0070454
Synonyms: autosomal recessive spastic paraplegia 70; SPG70
Parent terms: is a autosomal recessive disease; is a hereditary spastic paraplegia
Evidence codes: IEA electronic annotation

Associated genes (2):
- mars1.L (methionyl-tRNA synthetase 1 L homeolog): implicated via orthology, IEA based on MARS1 (Hsa)
- mars1.S (methionyl-tRNA synthetase 1 S homeolog): implicated via orthology, IEA based on MARS1 (Hsa)
